Disease: esophageal disease
Species: Xenopus tropicalis
Database: Alliance of Genome Resources disease annotations
Description: A gastrointestinal system disease that is located in the esophagus.
Identifier: DOID:6050
Synonyms: esophageal diseases
Parent terms: is a gastrointestinal system disease
Child terms with annotated genes: esophageal atresia (8); esophageal varix (1); esophagitis (21); Esophageal Neoplasms (166); Deglutition Disorders (19); Esophageal Fistula (14); dyskinesia of esophagus (18); Barrett's esophagus (32)
Evidence codes: IEA electronic annotation

Associated genes (8):
- cdkn1a (cyclin-dependent kinase inhibitor 1A): marker via orthology, IEA based on CDKN1A (Hsa)
- fas (Fas cell surface death receptor): marker via orthology, IEA based on FAS (Hsa)
- faslg (Fas ligand): marker via orthology, IEA based on FASLG (Hsa)
- gstt1 (glutathione S-transferase theta 1): implicated via orthology, IEA based on GSTT1 (Hsa)
- myc (MYC proto-oncogene, bHLH transcription factor): implicated via orthology, IEA based on Myc (Rno)
- ptgs2 (prostaglandin-endoperoxide synthase 2): implicated via orthology, IEA based on PTGS2 (Hsa)
- tp53 (tumor protein p53): marker via orthology, IEA based on Tp53 (Rno)
- trpa1 (transient receptor potential cation channel, subfamily A, member 1): implicated via orthology, IEA based on TRPA1 (Hsa)

Further genes annotated to more specific terms (231):
aaas abl1 acod1 akt1 alb ankrd27 arid1a ascc1 atm axin1 azin1 b3gat2 bcl2 becn1 bhlhe41 birc2 bmi1 bmp4 bmp6 brca1 brca2 bud13 ca12 calr capn14
casp8 cbx8 ccl5 cd40lg cdc5l cdkn2b cdx2 cenpc chrna5 chrna7 chrnb4 cldn3 cldn4 clptm1l col14a1 cplane2 cthrc1 ctnna3 ctsb cxcl2 cxcl8a cxcl8a.2 cxcl8b.2 cxcr4 cyp19a1
cyp1a1 cyp1b1 cyp24a1 cyp26a1 dab2ip dcc dpp4 dync2h1 efnb2 eftud2 egfr ehmt1 ehmt2 emx2 epb41l3 ephb4 erbb4 ercc1 ezh2 f11r fanca fap fat1 fbn1 fes
fgf2 fgfr4 fn1 foxa1 foxp1 fubp1 gata6 ghrl gli2 gmppa gpx3 gpx7 grb7 gstm1 hmox1 hnf1b hoxb7 htra1 htra4 idh2 ift172 il10 il1b il1r2 il4r
jak2 junb kat2b kdm4c kdm5b kdm6a kdr kmt2c kmt2d krt17 krt7 lmna LOC100485197 LOC100485356 LOC100485405 LOC100485927 LOC100489735 LOC100490280 LOC100490385 LOC100490728 LOC100491214 LOC100491547 LOC100492329 LOC100494747 LOC100496615
LOC100497756 LOC100498223 LOC100498375 LOC101730710 LOC105946938 LOC105948365 LOC116406716 lzts1 map3k1 mbd4 megf10 mgmt mhc1-uaa mhc1-uba1.2 mhc1-uba12 mhc1-uba13 mhc1-uba13.3 mhc1-uba13.4 mhc1-uba16 mhc1-uba16.2 mhc1-uba16.3 mhc1-uba2.2 mhc1-uba4 mhc1-uba5 mhc1-uba6
mhc1-uba7.6 mhc1-uca mhc1-uda mhc2-daa mhc2-dab mki67 mlh1 mmp1 mmp14 mmp2 mmp9.2 msh2 msr1 muc2 mxi1 mycn myd88 ndc1 nog nos1 nos3 pagr1 pbx3 pcsk5 pecam1
pik3ca pla2g2d ptch1 pten ptger2 ptger3 ptger4 ptges ptgs1 ptprt qsox1 rad21 rfc1 rhbdf2 rictor runx1 runx2 runx3 sec14l1 sec14l2 sec14l5 setd5 shh slc16a10 slc1a5
slc67a1 slc7a5 smo socs1 sod2 sox2 spen spry2 stat3 stat3.2 sult1a1 tap1 tap2 tbc1d32 tert tet2 tet3 tgfb1 tgfbr2 tjp1 tlr2 tnf tnfrsf10b tp63 vdr
vipr1 wwox XB5802829 xpo1 xrcc1 zic3
